Gene set: sebaceous adenoma
Species: Homo sapiens
Database: Harmonizome dataset DISEASES Text-mining Gene-Disease Association Evidence Scores
Set type: disease
Association: gene-disease associations from automated text-mining of biomedical literature
Measurement: association by text-mining

Genes (23):
MSH2 PLIN3 MLH1 PLIN2 PLIN1 CLEC2A REEP5 PMS1 CYLD MSH6 TERT AMACR PIP MIB1 PMS2 MLANA KRT19 PCNA AR LTF CSN1S1 NPS BIRC5
